Organism: Homo sapiens
Source: Harmonizome dataset Phosphosite Textmining Biological Term Annotations
Set type: biological term
Association: protein-biological term associations by occurrence of biological term in abstracts of publications describing phosphosite on protein
Measurement: association by text-mining

Genes (282):
AANAT, ACACA, ACACB, ACO1, ADAM17, ADD1, ADD2, ADRB2, AKT1, ALOX5, ANXA1, AQP1, AQP2, AR, ARPC1B, ATG5, ATM, ATP1A1, ATP7B, ATRIP, AURKA, AVPR2, BAD, BCL2, BCL2L11,
BID, BIRC5, BMF, BTK, CACNA1H, CAMK2A, CANX, CASP9, CASR, CCNE1, CDC25C, CDK1, CDK2, CDK4, CDK5, CDKN1B, CEBPA, CEBPB, CERT1, CFTR, CHEK1, CHEK2, CLASP2, CREB1, CRK,
CRTC2, CRYAB, CSK, CSNK1E, CTLA4, CTNNB1, CTTN, CYTH3, DAB2, DACT1, DAPK1, DGAT1, DLG4, DLGAP1, DRD4, DUSP6, DZIP1, E2F1, E2F5, EDC3, EEF2, EGFR, EGLN2, EIF2AK2, EIF2AK3,
EIF2S1, EIF4E, EIF4EBP1, EIF4G1, ELK1, EPB41, EPHA3, ERN1, ESR1, ETS2, EZR, FOS, FOXA2, FOXO1, FOXO3, FOXO4, FRS2, FXYD1, FYN, G6PC1, GAB2, GAP43, GATA2, GCK, GJA1,
GRIA1, GRIA2, GSK3A, GSK3B, GYS1, H2AX, H2BC15, H2BC3, H3C1, HMGCR, HNRNPA3, IGFBP3, IKBKB, IKZF1, INSR, IREB2, IRS1, IRS2, ISCU, ITPR1, JAK1, JAK2, JUN, KAT5, KCNB1,
KCNJ1, KCNJ10, KCNJ11, KCNJ4, KIT, KRT8, LAT, LATS1, LCK, LDHA, LEPR, LIPE, LRP6, MACF1, MAP2K4, MAPK1, MAPK14, MAPK3, MAPK7, MAPK8, MAPK8IP1, MAPK9, MAPRE3, MAPT, MARCKSL1,
MC4R, MDM2, MERTK, MIP, MMP2, MSN, MTOR, MYC, MYL12B, MYLK, MYOD1, NDRG1, NEDD4L, NEFL, NFE2L2, NFKBIA, NKX3-1, NOS1, NOS3, NOTCH2, NPHS1, NR0B2, NR1H2, NR1H3, NR1H4,
NR2C1, NR3C1, NR5A2, OCLN, ORAI1, OSBP, PAG1, PDE4D, PDE5A, PDX1, PGM1, PHB2, PIP5K1B, PKD2, PLCG1, PLCG2, PLD1, PLIN1, PLK1, PLK2, PLK4, PLN, POU1F1, PPARA, PPARG,
PPARGC1A, PPP1R1B, PPP1R2, PPP1R3C, PPP2CA, PRKAA1, PRKAA2, PRKAB1, PRKACA, PRKCB, PRKCD, PRKCZ, PRLR, PTK2, PTK2B, PXN, PYGL, RACK1, RAF1, RAG1, RAPGEF1, RARA, RB1, RDX, RELA,
RICTOR, RPS6, RPS6KA1, RPS6KB1, RXRA, RYR2, SGK1, SHC1, SIK2, SIRT1, SLC12A1, SLC12A3, SLC12A4, SLC12A5, SLC1A2, SLC8A1, SLC9A1, SMAD1, SMAD2, SPI1, SPTA1, SQSTM1, SRC, SREBF1, SRI,
SSTR2, STAR, STAT1, STAT3, STAT5A, STATH, STK4, SYK, SYN1, TBC1D4, TERF1, TFEB, TFRC, TH, TNNI3, TP53, TRPM6, TRPV5, TRPV6, TSC2, TUBG1, TXK, ULK1, ULK3, VASP,
VHL, VIM, WNK1, WNK4, XBP1, XRCC1, YAP1

Gene set: homeostasis
Any biological process involved in the maintenance of an internal steady state. (Gene Ontology, GO_0042592)
